GO term: anaphase-promoting complex binding
Species: Candida parapsilosis CDC317
Database: Gene Ontology annotations
Description: Binding to an anaphase-promoting complex. A ubiquitin ligase complex that degrades mitotic cyclins and anaphase inhibitory protein, thereby triggering sister chromatid separation and exit from mitosis.
Identifier: GO:0010997
Synonyms: APC binding
Parent terms: is a protein-containing complex binding
Aspect: molecular function
Evidence codes: IEA electronic annotation

Genes annotated directly (3):
- CPAR2_405650 (uncharacterized protein): enables, IEA
- MAD2 (spindle checkpoint protein): enables, IEA
- CDH1 (Cdh1p): enables, IEA
